Disease: renal carcinoma
Species: Homo sapiens
Database: Rat Genome Database disease ontology annotations
Description: A kidney cancer that derives from the lining of the proximal convoluted tubule (the very small tubes in the kidney that filter the blood and remove waste products).
Identifier: DOID:4451
Synonyms: carcinoma of kidney; kidney carcinoma
Parent terms: is a kidney cancer; is a carcinoma
Child terms with annotated genes: renal cell carcinoma (6706)
Further genes annotated only to more specific terms: 6702
Evidence codes: IAGP association of genotype and phenotype; IEP expression pattern; ISO sequence orthology

Genes annotated directly (8):
- FOSL1 (FOS like 1, AP-1 transcription factor subunit): ISO PMID:9405228
- FOSL2 (FOS like 2, AP-1 transcription factor subunit): ISO PMID:9405228
- JUN (Jun proto-oncogene, AP-1 transcription factor subunit): ISO PMID:9405228
- JUNB (JunB proto-oncogene, AP-1 transcription factor subunit): ISO PMID:9405228
- JUND (JunD proto-oncogene, AP-1 transcription factor subunit): ISO PMID:9405228
- LETMD1 (LETM1 domain containing 1): IEP PMID:12879013
- MCPH1 (microcephalin 1): IEP PMID:25197360
- MTOR (mechanistic target of rapamycin kinase): IAGP from ClinVar PMID:17360675
